acetyl-CoA biosynthetic process
Arabidopsis thaliana, Gene Ontology annotations

The chemical reactions and pathways resulting in the formation of acetyl-CoA, a derivative of coenzyme A in which the sulfhydryl group is acetylated.

Identifier: GO:0006085
Synonyms: acetyl-CoA anabolism; acetyl-CoA biosynthesis; acetyl-CoA formation; acetyl-CoA synthesis
Parent terms: is a acetyl-CoA metabolic process; is a acyl-CoA biosynthetic process
Child terms with annotated genes: pyruvate decarboxylation to acetyl-CoA (12)
Aspect: biological process
Evidence codes: IBA biological aspect of ancestor; IEA electronic annotation; TAS traceable author statement

Genes annotated directly (6):
- ACLA-1 (ATP-citrate lyase A-1): acts upstream of or within, TAS PMID:12376641 | involved in, IEA
- ACLA-2 (ATP-citrate lyase A-2): acts upstream of or within, TAS PMID:12376641 | involved in, IEA
- ACLA-3 (ATP-citrate lyase A-3): acts upstream of or within, TAS PMID:12376641 | involved in, IEA
- ACLB-1 (ATP-citrate lyase B-1): acts upstream of or within, TAS PMID:12376641 | involved in, IBA
- ACLB-2 (ATP citrate lyase subunit B 2): acts upstream of or within, TAS PMID:12376641 | involved in, IBA
- ACS (acetyl-CoA synthetase): involved in, IEA; IBA

Further genes annotated to more specific terms (12):
LTA2, LPD1, PDH-E1 ALPHA, MAB1, EMB3003, IAR4, LTA3, AT3G13930, E1 ALPHA, PDH-E1 BETA, AT1G54220, AT2G34590
